Organism: Saccharomyces cerevisiae S288C
Source: Gene Ontology annotations
Aspect: biological process
Evidence codes: IDA direct assay; IEA electronic annotation; IMP mutant phenotype; NAS non-traceable author statement

Genes annotated directly (9):
- DIA2 (DNA-binding SCF ubiquitin ligase subunit DIA2): involved in, IMP PMID:16421250
- DOA4 (ubiquitin-specific protease DOA4): involved in, IMP PMID:8657109
- HRT1 (SCF ubiquitin ligase complex subunit HRT1): involved in, NAS PMID:20139071
- MEC1 (protein kinase MEC1): involved in, IDA PMID:41091836
- MMS1 (Mms1p): involved in, NAS PMID:20139071
- ORC5 (origin recognition complex subunit 5): involved in, NAS PMID:20139071
- POL30 (proliferating cell nuclear antigen): involved in, IEA
- RTT101 (cullin RTT101): involved in, NAS PMID:20139071
- STN1 (Stn1p): involved in, IDA PMID:41091836

Complexes and other annotated entities (2):
- BRE1 E3 ubiquitin-protein ligase complex: acts upstream of or within, IMP PMID:29058668
- CUL8-MMS1-ORC5 E3 ubiquitin ligase complex: involved in, NAS PMID:20139071

Further genes annotated to more specific terms (52):
RFM1, SLD3, SET2, DDI1, TOF1, NTG1, FKH2, CSM3, DBF4, CHL1, BRE1, CDC6, DPB11, CDC28, RPD3, SIR3, RIM1, CLB5, CTI6, IPI1, SAK1, SIR2, SFH1, IPI3, RSC3,
EAF3, RCO1, MSH3, TAH11, RRM3, CDC16, RAD9, HST1, CTF4, HOG1, DEP1, MSH6, TOP2, SIN3, CHD1, MSH2, MHR1, RIX1, SLD2, SLD7, FKH1, FOB1, SUM1, RIF1, CLB6,
MCM5, MRC1

GO term: regulation of DNA replication
Any process that modulates the frequency, rate or extent of DNA replication.
Identifier: GO:0006275
Parent terms: is a regulation of DNA metabolic process
Regulates: regulates DNA replication
Child terms with annotated genes: negative regulation of DNA replication (12); positive regulation of DNA replication (14); regulation of DNA-templated DNA replication (48)
